microRNA set: NONHSAG015092
Species: Homo sapiens
Database: miEAA, NPInter precursor

microRNAs (4):
- hsa-mir-194-2
- hsa-mir-196a-2
- hsa-mir-30c-1
- hsa-mir-421
